microRNA set: acute myocardial infarction upregulated
Species: Homo sapiens
Database: miEAA, Published Diseases mature

microRNAs (116):
hsa-miR-942-5p, hsa-miR-28-5p, hsa-miR-96-5p, hsa-miR-576-5p, hsa-miR-488-3p, hsa-miR-455-5p, hsa-miR-1825, hsa-miR-143-3p, hsa-miR-548b-5p, hsa-let-7f-2-3p, hsa-miR-425-5p, hsa-miR-16-5p, hsa-miR-107, hsa-miR-23a-5p, hsa-miR-193a-5p, hsa-miR-335-3p, hsa-miR-519d-3p, hsa-miR-454-3p, hsa-miR-23b-3p, hsa-miR-132-5p, hsa-miR-517c-3p, hsa-miR-323a-5p, hsa-miR-302a-3p, hsa-miR-509-3p, hsa-miR-548j-5p,
hsa-miR-363-3p, hsa-miR-578, hsa-miR-145-5p, hsa-miR-27a-3p, hsa-miR-373-3p, hsa-miR-199b-3p, hsa-miR-1246, hsa-miR-196b-5p, hsa-miR-26a-5p, hsa-miR-199a-3p, hsa-miR-581, hsa-miR-454-5p, hsa-miR-155-5p, hsa-miR-23a-3p, hsa-miR-1468-5p, hsa-miR-302d-3p, hsa-miR-508-3p, hsa-miR-126-5p, hsa-miR-204-5p, hsa-miR-105-3p, hsa-miR-29b-1-5p, hsa-miR-10a-5p, hsa-miR-146b-5p, hsa-miR-30c-2-3p, hsa-miR-30e-3p,
hsa-miR-29c-5p, hsa-miR-7-5p, hsa-miR-135b-5p, hsa-miR-34a-5p, hsa-miR-190b-5p, hsa-miR-29b-2-5p, hsa-miR-182-5p, hsa-miR-299-5p, hsa-miR-191-5p, hsa-miR-491-5p, hsa-miR-924, hsa-miR-637, hsa-miR-892b, hsa-miR-361-5p, hsa-let-7b-3p, hsa-miR-125a-3p, hsa-miR-1296-5p, hsa-miR-154-5p, hsa-miR-199b-5p, hsa-miR-522-3p, hsa-miR-539-5p, hsa-miR-507, hsa-miR-615-3p, hsa-miR-520b-3p, hsa-miR-516a-3p,
hsa-miR-1-3p, hsa-miR-450a-5p, hsa-miR-340-3p, hsa-miR-26a-2-3p, hsa-miR-142-3p, hsa-miR-375-3p, hsa-miR-598-3p, hsa-miR-376a-5p, hsa-miR-302e, hsa-miR-590-3p, hsa-miR-609, hsa-miR-601, hsa-miR-520c-3p, hsa-miR-1262, hsa-miR-22-3p, hsa-miR-632, hsa-miR-302b-3p, hsa-miR-9-5p, hsa-miR-135a-5p, hsa-miR-369-5p, hsa-miR-26b-5p, hsa-miR-140-5p, hsa-miR-98-5p, hsa-miR-22-5p, hsa-miR-576-3p,
hsa-miR-1258, hsa-miR-593-3p, hsa-miR-379-5p, hsa-miR-876-3p, hsa-let-7g-5p, hsa-miR-556-3p, hsa-miR-483-3p, hsa-miR-521, hsa-miR-21-5p, hsa-miR-133a-3p, hsa-miR-1279, hsa-miR-105-5p, hsa-miR-1290, hsa-miR-130b-5p, hsa-miR-875-5p, hsa-miR-526b-3p
